Gene set: ZR7530
Species: Homo sapiens
Database: Harmonizome dataset Achilles Cell Line Gene Essentiality Profiles
Set type: cell line
Association: gene-cell line associations by sensitivity of cell line to gene knockdown
Measurement: relative cell proliferation

Increased fitness (323):
EIF2AK1, FBXO9, TAS2R14, AMY2B, RNF148, POLR3B, RHAG, NDST1, MERTK, FN3K, IKZF2, RETSAT, ACTN4, SFXN2, CLNK, PPA1, RCN2, CBLB, POC1A, RSAD1, CDC14C, ECI2, WHR1, PPP1R10, SCN1A,
DDHD2, OR10A2, SERPING1, HSPA9, CTRL, RAB21, RWDD2A, NT5M, SLC7A1, MDFI, SLC31A1, PDE6G, NSD3, NAV3, SLC1A5, IDH2, PGP, ZNF234, SORBS1, ELP4, PDE7B, TMPRSS11B, GLUL, ZNF211, METRN,
SLCO4A1, PIGK, FBXW4P1, CALB1, ATP8B1, UGT1A4, ST13P4, ADGRE1, ACACA, MAP2K4, NAT10, STRN, CD96, TSTD2, NTSR2, RAB5B, PYCR2, OR2B2, SLIT2, OR56B1, DCHS2, ACSL3, EIF6, MDH1B, PTGES3,
RHO, OR1E1, GTF2IRD1, S100A6, SYNCRIP, TRIM60, CPA4, EPS15, UBE2J2, MOB4, ZNF362, EDA, MMP15, MS4A4A, DEGS2, DOP1A, PLCD3, KITLG, DLX3, HNRNPH3, OR10A5, MCTS1, ANTXR2, TIAM1, MEF2A,
MAPK13, RHD, HRG, PSMD9, TRIP6, ART5, NAALAD2, DCLRE1C, MTM1, CCNB1IP1, PSIP1, PRKG1, LILRA3, TLX1, PEBP4, RHCE, AOC2, FCGR2C, BATF, NRG1, RPP38, IRF2BPL, GOLGA4, NR2F6, ATP1B1,
RASGRP2, GUCY2F, ADAM29, TMED3, HOXC8, EBF1, SERPINB2, KRT12, LEP, COL13A1, TEX30, RAN, RNPS1, RARS2, GUCA2A, NCOA3, DLX1, COL14A1, CALML3, NOP16, TRAF4, CLIP1, FGF22, TP53BP1, MOB3A,
COL11A1, PHOX2A, SNRPE, TAF13, ALG1, DELEC1, IFNA5, STRADA, CPLANE2, MBOAT7, TSC1, WEE1, GSC, ZNF529, ASL, NAA25, IMPA2, OGFOD2, GRAP2, COBL, NME1, CPN1, SGPP2, OR1G1, PSTPIP2,
CHRNA3, POLR3G, ATP11A, AGAP6, TULP3, AK2, LIPH, SCAF11, ZNF195, BIRC8, CCL7, C1RL, TNFRSF17, HSD17B12, ARF5, PKN1, PIM1, H3C8, FBXL5, PPIL1, GATAD1, CD302, EPS8, FKBP9, SEC24C,
OAZ1, HLA-DRB6, ALG1L1P, TGIF2, KAT7, SLC2A4, DCP1A, ADGRG6, CSAD, RP1, MARF1, KCNIP4, ENTPD5, HAS1, SHLD2, GNAT1, ST6GALNAC2, RPS6KA1, LYPLAL1, STEAP3, RNF145, FGF3, ATF7, ESRRA, EHMT2,
MYBPH, DNAI7, IL7R, CTU1, IL4, MMP26, RHPN2, PLXND1, SPRY4, SPHK1, RGS9, SASH3, DYNLL1, OR51F2, DICER1, CSF2, GPR31, SRP9, SLC16A6, TGFBR3, ADIPOR2, PCSK9, SRGAP2, CCL21, VHLL,
CNNM4, ZNF619, IL25, TSLP, FASN, PLCZ1, CYP26A1, UCP3, DDX5, HNF1A, MSH2, EVX1, CASP5, DDB2, PRSS12, CASP14, ADPGK, G2E3, DLK2, STS, CAP2, HSDL2, DAG1, SCNN1G, SLC30A7,
PLCB4, UHRF2, GNAI2, H1-10, TPM2, PIR-FIGF, INHBB, ELAC1, BBOX1, RRAGC, OGG1, COQ8A, RANBP1, H2BC3, TNNC2, ATP1A1, ADGRE3, MUSK, SUPT6H, TNFSF12-TNFSF13, E2F1, PRRG4, ZBTB33, TMPRSS11D, H4C16,
OR3A2, PLPP2, GLE1, MRGPRD, LYAR, SLC35B4, PDIK1L, G6PC2, PKD2, SLC26A11, ELMO2, CSNK1G3, RAB35, ZNF620, OGFOD1, POU3F4, HMSD, RNF34, SLC14A2, CLCA2, DUSP18, SLC16A14, OPN5

Decreased fitness (476):
TRPS1, PAPOLA, PPP1R15B, SMG1, IGBP1, SLC4A9, SNRNP70, COX4I1, UPF1, HCCS, IGBP1P1, BIRC6, THAP12, ATP8A2, SEPHS1, ZNF788P, ATXN3, HIBCH, EIF5A, CDC37, IL17RE, MYL12A, RBM47, MYL12B, ZNF12,
MIB1, SDHD, TPM3, BCS1L, TOP2A, EIF5AL1, OCRL, ROCK1, ZNF600, ERBB3, PDPK1, EIF2B1, MBD6, RPL7, SPDEF, MED1, UBE2L3, LTK, PSMD2, ABHD13, NPC1, ATP5F1A, SUZ12, RIN2, EIF2B2,
SFPQ, ATP6V1H, PMPCA, RAB22A, SMC2, IREB2, PLAGL1, CAPZB, MTHFD2, ACLY, UBE2R2, POM121, GEMIN2, ARPC1A, MRPS28, HSF1, ZNF267, NDUFS7, PIK3CA, ZC3H13, KAT2A, SMARCE1, ZNF579, ZNF407, COQ3,
AFG3L2, COX11, SNRNP200, EOMES, TRIP12, EIF2B4, KDM3B, KRT3, TUBG1, SUOX, RAB10, AKAP9, PDE12, SRPRA, ST3GAL5, B3GNT4, OVOL1, DNM2, NEB, HECTD1, G3BP2, SUMO2, EWSR1, PEX12, DLAT,
RGL4, BBS1, ATP5PO, KRT6A, KDM2A, YBX1, SF3B2, PPP2R3A, SP1, CDC25B, CDK11B, ZNF148, SIAH3, HMGXB4, SF3B1, H3C4, RPS6, FOXA1, LCN15, SMARCA5, BRD4, EFTUD2, ARCN1, DLG5, CSNK2B,
HOXC13, NDUFV1, AP3D1, DHX30, RRN3, DDX18, CBLL1, HS6ST1, GATAD2A, ALDH9A1, CAPN2, ATRX, CCND1, PPP1R2, NEK11, CDC42, LMO7, EPB41, WWP2, PSMC3, MYBL1, KRT6C, EXOSC9, PCBP1, EME1,
H2AC20, PDAP1, MAST2, RFC1, FAF2, UQCRC1, TSG101, PSMD7, KDM1A, IFNA16, HSPA8, NFX1, SRRM2, ELF1, ADAM12, CPM, H2AC7, RTF1, HUWE1, FDPS, ZNF141, VPS29, KARS1, MCM5, ASH2L,
CD8B, ZNF48, SEMA6D, DNAJB12, PSMC6, P3H1, DUX3, NLGN1, PSMD14, MRGPRF, PSMD3, APAF1, RPL32, NDUFB6, RPA2, CHML, DCT, RPS25, DDX17, ADAT3, ZNF556, ACO2, UBC, ZNF57, GLIS1,
CDCA8, RANBP2, TBX3, DDX46, EEF2, NSF, DNM1P46, NDUFS1, ITGAV, UBA1, FOXD2, EIF2B5, RSPO3, UBE2D1, COX10, TNPO1, NDUFA9, NPM1, NLGN4X, EID2, TRAPPC8, H2AC16, CHAF1A, KRT6B, SRSF7,
RPL31, MDM4, RPS19, PSMB2, PRDM16, ARHGEF25, RHEB, COXFA4L2, EIF3F, ZNF208, RASSF3, SSB, RPS6KA4, TECTA, CRYAA, NRF1, DNM1L, CNOT4, CCNA2, CPB1, RARRES1, TADA3, SLC25A3, RPRD1A, ANKRD17,
MCM3, HSD17B10, CRY1, PPIH, RPS3, LIG4, GRSF1, BIRC5, PMPCB, RPS8, TNKS, PFDN1, H2AC6, PSMA6, MYLK3, KLF13, ARIH1, RPL6, SP2, CHERP, ZNF576, TGFBR2, RPGRIP1, EGR3, ERBIN,
SUPT16H, USP39, IQGAP1, SEC24D, HECW2, ZNF207, IRAK4, SIRT7, PHACTR1, COX7C, H2AC11, NEK5, PNPT1, VPS26A, ZMIZ1, CPSF3, WNK3, RPS13, NEK1, EMX1, MKRN1, ZC3H18, NUP98, NACA4P, TAF4,
RING1, SMPD3, TLR6, CSE1L, RPSAP9, SRSF2, IL12A, NPEPPS, SRRM1, PSMD1, MGAT3, PRKACG, ZNF684, ACAD9, ZFAND3, SERPINA6, KATNB1, PREB, TM7SF2, RPS4X, NDUFB8, FRAS1, ZIC5, WDR54, TOP1,
NR1H3, THOP1, LRP4, SUPT5H, DYNC1H1, NEUROG2, IK, PLA2G2A, ARHGEF3, H2AC25, ADSL, MAPKBP1, ARF1, ZNF117, BPTF, TFG, KRT7, LSM2, CSNK1A1, SSTR1, EP300, TESK2, CYP2A6, BNC2, MBD3,
USP7, GUCY1A2, MLLT1, RPSA, GPBAR1, MMP21, CYP2D6, SEMA6A, ZC3HC1, PTGR3, OR2L3, TUBA1A, IMMP1L, ZNF793, INTS3, DCN, SIRPA, H1-2, COPZ1, VPS37A, KRTAP10-5, H2AC12, UBR1, METAP2, GPX5,
NDUFA10, SULT1A1, WNT5A, ZNF160, MNX1, ZNF217, ENAM, FYN, MCM2, CNGB1, SMARCB1, CDH20, ZMAT2, GTF3C1, RBM39, TBP, UQCRQ, FUBP1, SF3A2, LOC100508408, BCL2L2-PABPN1, TDRD9, WWOX, PAN2, HLA-DQB2,
RPSA2, MRPL38, SEC62, UBL4B, IARS1, CBR3, BAZ1B, ATP5PD, DERA, FTH1P3, GREB1, EPS15L1, POT1, UBE2F, SREBF1, NOX4, ZNF143, INTS6, ZNF329, FCRL5, TAP2, FETUB, GPS1, POLR2D, H2AC4,
RUVBL2, SNRPD1, PRPH2, HMGB2, ARPC2, PHF6, ADRA2A, RPS6KB1, CBX2, AURKB, KCTD6, ATP5F1D, ACACB, TAS2R60, ZBTB26, ERBB2, CCDC146, RREB1, SGK1, MTOR, ZNF490, PSMD12, ATP6V1E2, OXCT2, PRP4K,
DNAJC7, BDH2, ZNF436, HGS, PSMD8, ASF1B, HTT, ADAMTS16, TM9SF3, ZIK1, PLEKHG1, U2AF2, VPREB1, MLH1, DNAJA3, PSMC5, PPM1M, MYO3A, PRKCZ, DBN1, ADAMTS18, SLC35B1, DTX1, CYB5A, MYH9,
GUK1
